# ino80-type complex

Organism: Homo sapiens
Source: Harmonizome dataset COMPARTMENTS Curated Protein Localization Evidence Scores
Set type: cellular component
Association: protein-cellular component associations by integrating evidence from manual literature curation
Measurement: association by literature curation

A chromatin remodeling protein complex initially purified from S. cerevisiae and containing more than 10 subunits, including the SWR1-related complexes. INO80 (inositol requiring 80)-type complexes have diverse functions, including promoting transcriptional activation and DNA repair. (Gene Ontology, GO_0097346)

Genes (20):
INO80, YY1, KAT5, EP400, TFPT, INO80E, INO80B, INO80C, ING3, RUVBL2, RUVBL1, ANP32E, BRD8, TRRAP, MCRS1, UCHL5, NFRKB, ACTR8, ACTR5, ACTL6A
